# regulation of actin polymerization or depolymerization (GO:0008064)

Organism: Drosophila melanogaster
Source: FlyEnrichr library GO Biological Process 2018
Set type: genes annotated to a Gene Ontology biological process

Genes (20):
- Cdc42 (Cell division cycle 42)
- Btk (Bruton tyrosine kinase)
- ena (enabled)
- GMF (Glia maturation factor)
- LamC (Lamin C)
- flr (flare)
- Arpc5 (Actin-related protein 2/3 complex, subunit 5)
- conu (conundrum)
- nwk (nervous wreck)
- WASp (WASp)
- ssh (slingshot)
- gek (genghis khan)
- HSPC300 (Haematopoietic stem/progenitor cell protein 300)
- Vrp1 (Verprolin 1)
- Src64B (Src oncogene at 64B)
- Atx2 (Ataxin-2)
- twf (twinfilin)
- Abl (Abl tyrosine kinase)
- PsGEF (Protostome-specific GEF)
- aru (arouser)
